Organism: Homo sapiens
Source: ChEA3, ARCHS4 co-expression library
Content: the 300 genes whose expression follows the factor's most closely across public RNA-seq samples

Co-expressed genes (300):
CBX5, SOX11, SDF4, NREP, TIA1, RO60, LCOR, GIPC1, SMCHD1, CYC1, P4HB, CD151, RHOC, MGAT4B, CLUH, WSB1, FUBP1, PPP1R14B, FNBP1L, DVL1, PRELID1, MARCHF6, DICER1, SOX4, ACADVL,
CD81, TMED9, CDC42EP1, MRPL41, INF2, CLTB, MYO1C, IRAK1, AURKAIP1, MRPL12, ATAD3A, CLPTM1, PTPA, CAPNS1, ADRM1, XRN1, ZBTB37, ZNF518A, SLC4A2, RBM42, ARID2, UBE2M, DDX6, CXADR, RAB8B,
ADAM15, SLC25A10, LRRC59, FZD3, GPX4, BSG, PRKCSH, AP2S1, PUM2, VARS1, GRINA, MYDGF, RESF1, MDH2, KIF1C, NELFB, BAZ2B, EIF5A, SCRIB, NOC2L, DPYSL2, CORO1B, ATP6V0C, FRYL, NUCB1,
GNB2, TMEM259, TNRC6B, MLF2, CENPB, CEP170B, OGA, HDAC2, ATN1, STUB1, MAP3K1, TBL1XR1, WNK3, NDUFV1, PDS5B, SH3GL1, BCAR1, RAB1B, TRAF7, SCYL1, STMN1, PPIP5K2, MARCKS, NCLN, AKT1S1,
PTGES2, SLC2A4RG, ACTN4, EDF1, INTS1, ZNF254, NECTIN2, H3-3A, TNFRSF12A, RBM12B, BOP1, EPN1, YKT6, ZNF286A, TRIP6, MRPS34, KDM7A, RRBP1, ATM, GANAB, NFIC, MARCHF7, ENAH, GNG2, SRM,
CHCHD2, OSBPL8, GCA, NIBAN2, ARL6IP4, NHERF2, PCMTD1, LRRK2, AP1S1, LONP1, SRP9, GNA11, MLLT11, SCAF1, ZNF260, NUDC, TET2, TSPAN4, RAC1, ZNF598, PSMD3, BPTF, NME2, TUFM, MAP2K2,
PLOD3, SESN3, ABHD12, DCP2, EMD, FAM117B, PACSIN3, RAB5C, NACC1, ARHGDIA, CLTA, PHIP, ZBTB44, CHD9, INPPL1, ACAP2, SPR, ETNK1, CDH2, SLC52A2, BNIP3L, ATP1A1, ARFGAP1, PTBP2, COMT,
PTPRC, SSH2, ST8SIA4, PHF6, SEC61A1, EIF3B, KANSL1, GPBP1, TMEM154, N4BP2, TBC1D9B, TUBA1A, HSF1, CRTAP, ISOC2, ATF2, PLXNB2, STX7, SETX, PLOD1, SURF4, NFE2L1, KMT2C, EIF4G1, CFL1,
SLC39A7, RBM43, COPE, CHPF, PCYT2, TMSB15A, LTBR, KIDINS220, ZNF292, ZNF532, SLC12A6, RNH1, CDC42BPB, TMUB1, MORC3, SF3B1, KLF12, PGAP1, MDM4, CEP170, TAOK1, NCOA2, TCF12, HM13, MINK1,
PIEZO1, ERF, ZNF117, ZDHHC17, DAP, LYST, PAPOLA, FAM50A, CARD8, PIAS1, RANGAP1, PSIP1, SRSF6, MTCO2P30, KDELR1, SCAMP1, SHPRH, NAA10, DRAP1, CSNK1A1, AGTPBP1, NAP1L1, AP3D1, ATP6AP1, N4BP2L2,
LMAN2, CHD7, SORBS3, HSPB1, EPS8L2, HDLBP, FBXW5, BRWD1, SP4, DPP7, EPB41, COASY, ZBED5, PRPF19, CCDC124, RNF187, AGPAT2, POLR2E, AP2M1, DOCK8, MYEF2, ESRRA, ZNF738, GPAA1, TCF4,
APAF1, TMEM214, PPP1R12A, CNOT12, EXOC5, SQSTM1, BTBD2, ZNF322, LMNA, TRAP1, PPIB, AUP1, ALG10B, PES1, DAPK3, PFN1, CLPTM1L, TRIP10, ZNF253, RNF126, SF3A2, GPATCH2L, CSRP1, SYNE2, PDE7A

Transcription factor: CREB1 (cAMP responsive element binding protein 1)
